# NKX2-2 (NK2 homeobox 2)

Organism: Homo sapiens
Source: ChEA3 tissue library, endocrine glands
Content: genes co-expressed with the factor in samples of this tissue

Co-expressed genes (300):
TTR, BP-2171C21.4, DSCAM, OR5H5P, SLC31A2, ABCC4, ITGB6, COL6A6, NPY1R, SLC28A3, TCN1, RP11-958N24.2, PDGFB, NAP1L4P2, RP13-379L11.3, RP11-1223D19.6, RP1-19N1.1, P2RX2, RP11-361F15.5, SOX14, SERINC2, PTHLH, LAPTM4B, TNFAIP2, TEX29,
KCND2, PSG4, OTUD1, SPRR1B, PGM1, CTC-559E9.9, OR5H3P, SLC9A2, RP11-340I6.5, PAX9, RP11-1223D19.5, LIPM, CHIAP1, ATP13A2, CD80, EZR, RFPL4AP6, PCDHGB1, HCG4P3, GPRC5B, TRAF1, CHGA, CIMIP1, ZNF705D, PRSS22,
SOWAHB, IL23A, GAD1, NPY5R, PIEZO1, TEX14BP, BSPRY, PALM3, LYNX1, DAXX, RHOV, IL4R, RP11-83M16.4, AL162151.3, TNIP1, GADD45A, LMCD1, PCDHA2, AP000322.53, CH507-396I9.3, ALDH3B2, SPRR1A, AL034550.1, CLIC6, DDX11L5,
DDX11L1, OR5H14, CHRNA6, MYH9, CLEC2L, TRPV6, KCNJ13, RPS15AP36, FILIP1L, PPP1R1A, PROKR2, TNFRSF18, RP1-149A16.16, PAPPA, PTGES, AC112229.6, NPPB, MBOAT7, C3orf36, TEAD3, TTC22, PTP4A3, RTKN, CCK, CH17-140K24.5,
EMILIN2, HMGXB3, KRT80, CRYBG2, HSPB8, YAP1P1, ACTN4, MICALL1, EFNB3, DSG2, DSEL, RAB6C, NBEAL2, PRKCG, AC112229.1, SPINT1, CBLC, CLSTN3, ITGA2, TSSK5P, CTB-23I7.1, TRBJ2-2P, SLC4A3, CAPN2, NRN1,
MSX2, WNT3, LGI2, PRR23A, TNFSF10, NMD3P1, PRR36, TRIM47, RP11-114M1.3, NPY6RP, UBE2D1, ESRRG, CLCNKA, RP11-167P23.2, BTG1, CAPN8, BATF, SEPTIN5, PMEPA1, KIF13B, RP11-241F15.9, RASAL1, RLN1, EPB41L3, RAP1GAP2,
CA11, SV2A, FBXO2, PRLR, DNMBP, TBC1D3C, LOC102723475, FIGNL2, YPEL5, TMCO4, RP11-548B3.3, SLC4A2, PACS1, YPEL2, NCKIPSD, ESYT1, CDRT15P10, DSC2, KCNJ16, SLCO6A1, TARS3, KIF1C, RP11-563H6.1, UNC93B3, HMGN1P17,
LIF, MAFK, RAB11FIP5, KCNH3, PRR18, ANO6, AC013268.3, RRAD, TRPV2, EEF1A2, PRAMEF27, CRIPTOP7, PRKAA2, APBA1, STBD1, ATP2C1, FBLIM1, CISD1, ATP1A1, COBL, RP11-736N17.9, FOXL2, S100A11, HOMER3, KLHDC7B,
UNC13D, CLLU1-AS1, CTPS1, TTC9, GRIN2D, RAB15, NHSL3, ATP1B1, NHERF1, PCDHGB5, FURIN, SLCO3A1, EPN3, TRBJ2-6, CTD-2547E10.3, RP11-747H12.3, NDRG1, PAGE3, IGLVIVOR22-2, CLTB, FAM25C, ANKRD52, ROR1, CXCL16, B4GALNT4,
RTCB, CTD-2583A14.1, AC006994.3, RP11-564P9.1, CYB5A, ANXA4, SLC24A3, SLC12A7, EEIG1, RNF225, IDS, SLC27A2, ENC1, KIF26B, GPR32, ESPN, PLEKHN1, RP11-554D14.2, MT-ND2, SYNPO, PLEKHG6, EMX1, CTB-60B18.22, HTR1F, HS3ST4,
CLDN4, DCLK3, RP11-12D24.6, CTD-2544L4.1, SERPINE1, HSPB1, ADGRB1, NOMO3, TAPBP, SEL1L3, SERPINB2, SHB, TGFB1, PDE4A, SPEM2, NRADDP, SESN2, PGCKA1, POPDC2, FOXL2NB, TMC3, RP1-85D24.1, LRRC61, KRT18P34, TEAD2,
MAP3K14, STXBP5, TMEM61, TPSP2, MICAL1, FAM25G, BICDL2, CH17-140K24.8, LRP10, MAP3K10, DIRAS1, FLRT3, DDR1, ZMYND15, LL0XNC01-240C2.1, RP5-882O7.1, TNFRSF12A, TMEM221, SOCS2, PROM2, PTMS, CANT1, ZBED10P, ATP2A2, MCC
